Organism: Mus musculus
Source: Alliance of Genome Resources disease annotations
Evidence codes: IEA electronic annotation

Associated genes (7):
- Cd274 (CD274 antigen): implicated via orthology, IEA based on Cd274 (Rno)
- Cd4 (CD4 antigen): implicated via orthology, IEA based on Cd4 (Rno)
- Cd86 (CD86 antigen): marker via orthology, IEA based on Cd86 (Rno)
- Il1rn (interleukin 1 receptor antagonist): implicated via orthology, IEA based on IL1RN (Hsa)
- Neurog1 (neurogenin 1): implicated via orthology, IEA based on NEUROG1 (Hsa)
- Tlr2 (toll-like receptor 2): marker via orthology, IEA based on Tlr2 (Rno)
- Tnfaip6 (tumor necrosis factor alpha induced protein 6): implicated via orthology, IEA based on TNFAIP6 (Hsa)

Further genes annotated to more specific terms (110):
- Agbl1 (ATP/GTP binding protein-like 1)
- Aldh18a1 (aldehyde dehydrogenase 18 family, member A1)
- Apoe (apolipoprotein E)
- B3glct (beta-3-glucosyltransferase)
- Bcl2l2 (BCL2-like 2)
- Bdnf (brain derived neurotrophic factor)
- Bmp4 (bone morphogenetic protein 4)
- C3 (complement component 3)
- Caprin2 (caprin family member 2)
- Cat (catalase)
- Ccr5 (C-C motif chemokine receptor 5)
- Cdkn1a (cyclin dependent kinase inhibitor 1A)
- Chrdl1 (chordin-like 1)
- Chst4 (carbohydrate sulfotransferase 4)
- Chst5 (carbohydrate sulfotransferase 5)
- Clu (clusterin)
- Cntf (ciliary neurotrophic factor)
- Col17a1 (collagen, type XVII, alpha 1)
- Col1a1 (collagen, type I, alpha 1)
- Col8a2 (collagen, type VIII, alpha 2)
- Cyp1b1 (cytochrome P450, family 1, subfamily b, polypeptide 1)
- Cyp4v3 (cytochrome P450, family 4, subfamily v, polypeptide 3)
- Dcn (decorin)
- Ddr2 (discoidin domain receptor family, member 2)
- Eln (elastin)
- Elovl4 (ELOVL fatty acid elongase 4)
- Fga (fibrinogen alpha chain)
- Fgf2 (fibroblast growth factor 2)
- Flt1 (FMS-like tyrosine kinase 1)
- Foxc1 (forkhead box C1)
- Foxe3 (forkhead box E3)
- Gjb2 (gap junction protein, beta 2)
- Grhl2 (grainyhead like transcription factor 2)
- Gsn (gelsolin)
- Gstm1 (glutathione S-transferase, mu 1)
- Gstm2 (glutathione S-transferase, mu 2)
- Gstm3 (glutathione S-transferase, mu 3)
- Gstm6 (glutathione S-transferase, mu 6)
- H2-D1 (histocompatibility 2, D region locus 1)
- H2-K1 (histocompatibility 2, K1, K region)
- H2-L (histocompatibility 2, D region locus L)
- H2-M10.1 (histocompatibility 2, M region locus 10.1)
- H2-M10.2 (histocompatibility 2, M region locus 10.2)
- H2-M10.4 (histocompatibility 2, M region locus 10.4)
- H2-M2 (histocompatibility 2, M region locus 2)
- H2-M3 (histocompatibility 2, M region locus 3)
- H2-Q1 (histocompatibility 2, Q region locus 1)
- H2-Q10 (histocompatibility 2, Q region locus 10)
- H2-Q2 (histocompatibility 2, Q region locus 2)
- H2-Q4 (histocompatibility 2, Q region locus 4)
- H2-Q6 (histocompatibility 2, Q region locus 6)
- H2-Q7 (histocompatibility 2, Q region locus 7)
- H2-Q8 (histocompatibility 2, Q region locus 8)
- H2-T23 (histocompatibility 2, T region locus 23)
- Hgf (hepatocyte growth factor)
- Hmgn2 (high mobility group nucleosomal binding domain 2)
- Il10 (interleukin 10)
- Il17a (interleukin 17A)
- Il1a (interleukin 1 alpha)
- Il1b (interleukin 1 beta)
- Il6 (interleukin 6)
- Itgav (integrin alpha V)
- Kdr (kinase insert domain protein receptor)
- Kera (keratocan)
- Krt12 (keratin 12)
- Loxhd1 (lipoxygenase homology domains 1)
- Ltbp2 (latent transforming growth factor beta binding protein 2)
- Maml1 (mastermind like transcriptional coactivator 1)
- Mcoln1 (mucolipin 1)
- Mmp14 (matrix metallopeptidase 14 (membrane-inserted))
- Mmp2 (matrix metallopeptidase 2)
- Mmp9 (matrix metallopeptidase 9)
- Muc16 (mucin 16)
- Muc4 (mucin 4)
- Muc5ac (mucin 5, subtypes A and C, tracheobronchial/gastric)
- Nlrp3 (NLR family, pyrin domain containing 3)
- Ogg1 (8-oxoguanine DNA-glycosylase 1)
- Ovol2 (ovo like zinc finger 2)
- Pax6 (paired box 6)
- Pecam1 (platelet/endothelial cell adhesion molecule 1)
- Pikfyve (phosphoinositide kinase, FYVE type zinc finger containing)
- Pitx2 (paired-like homeodomain transcription factor 2)
- Pitx3 (paired-like homeodomain transcription factor 3)
- Plcb3 (phospholipase C, beta 3)
- Pon1 (paraoxonase 1)
- Ppip5k2 (diphosphoinositol pentakisphosphate kinase 2)
- Prdm5 (PR domain containing 5)
- Prdx3 (peroxiredoxin 3)
- Pxdn (peroxidasin)
- Pycr1 (pyrroline-5-carboxylate reductase 1)
- Rad54l (RAD54 like (S. cerevisiae))
- Serpinf1 (serine (or cysteine) peptidase inhibitor, clade F, member 1)
- Slc4a11 (solute carrier family 4, sodium bicarbonate transporter-like, member 11)
- Tacstd2 (tumor-associated calcium signal transducer 2)
- Tcf4 (transcription factor 4)
- Tead1 (TEA domain family member 1)
- Tgfbi (transforming growth factor, beta induced)
- Tlr4 (toll-like receptor 4)
- Tnf (tumor necrosis factor)
- Trem1 (triggering receptor expressed on myeloid cells 1)
- Trp53 (transformation related protein 53)
- Tsc1 (TSC complex subunit 1)
- Tuba3a (tubulin, alpha 3A)
- Tuba3b (tubulin, alpha 3B)
- Ubiad1 (UbiA prenyltransferase domain containing 1)
- Vegfa (vascular endothelial growth factor A)
- Vegfc (vascular endothelial growth factor C)
- Vsx1 (visual system homeobox 1)
- Zeb1 (zinc finger E-box binding homeobox 1)
- Zfp469 (zinc finger protein 469)

Disease: corneal disease
An eye disease that affects the cornea, which is the transparent surface of the eye that assists in light refraction.
Identifier: DOID:10124
Synonyms: corneal diseases
Parent terms: is a eye disease
Child terms with annotated genes: pterygium (16); sclerocornea (12); cornea plana (1); megalocornea (2); ring dermoid of cornea (1); keratoconus (15); corneal edema (1); trachoma (20); corneal neovascularization (8); corneal degeneration (1); corneal dystrophy (30); keratitis (21); Brittle Cornea Syndrome (2); Corneal Opacity (10)
